GO term: regulation of embryonic cell shape
Species: Xenopus laevis
Database: Gene Ontology annotations
Description: Any process that modulates the surface configuration of an embryonic cell.
Identifier: GO:0016476
Parent terms: is a regulation of cell shape; is a regulation of embryonic development
Aspect: biological process
Evidence codes: IMP mutant phenotype

Genes annotated directly (2):
- septin7.L (septin 7 L homeolog): acts upstream of or within, IMP PMID:20671153
- wdpcp.L (WD repeat containing planar cell polarity effector L homeolog): acts upstream of or within, IMP PMID:20671153
